Gene set: HPV E1 and E2 Expression in Early Phase of Cancer
Species: Homo sapiens
Database: Enrichr library Elsevier Pathway Collection
Set type: genes taking part in a curated pathway
Resource: http://www.transgene.ru/disease-pathways/

Genes (20):
- CCNB2 (cyclin B2)
- HPV16-E6
- CUL1 (cullin 1)
- SKP2 (S-phase kinase associated protein 2)
- CDH1 (cadherin 1)
- AURKA (aurora kinase A)
- CDKN1B (cyclin dependent kinase inhibitor 1B)
- BRD4 (bromodomain containing 4)
- CCNA2 (cyclin A2)
- HPV16-E2
- CDK4 (cyclin dependent kinase 4)
- SKP1 (S-phase kinase associated protein 1)
- HPV16-E1
- CDKN1A (cyclin dependent kinase inhibitor 1A)
- RBX1 (ring-box 1)
- CDC20 (cell division cycle 20)
- TOP1 (DNA topoisomerase I)
- CDK2 (cyclin dependent kinase 2)
- HPV16-E7
- RB1 (RB transcriptional corepressor 1)
